Organism: Homo sapiens
Source: Probes & Drugs

Targets (8):
- CDK5 (cyclin dependent kinase 5): biochemical pActivity 4.93
- CDK5R1 (cyclin dependent kinase 5 regulatory subunit 1): biochemical pActivity 4.93
- DNAB: biochemical pActivity 4.09
- DYRK1A (dual specificity tyrosine phosphorylation regulated kinase 1A): biochemical pActivity 5.28
- KMT2A (lysine methyltransferase 2A): biochemical pActivity 4.85
- MEN1 (menin 1): biochemical pActivity 4.85
- POLB (DNA polymerase beta): biochemical pActivity 4.45
- RORC (RAR related orphan receptor C): biochemical pActivity 4.7

Compound: PD231189
